Organism: Macaca mulatta
Source: Gene Ontology annotations
Aspect: biological process
Evidence codes: IEA electronic annotation

Genes annotated directly: involved in, IEA (12):
GSK3B, KCNA1, KIF14, MDK, OGDH, RELN, SCT, SEMA6B, TSKU, TUBA4A, UQCRQ, ZIC3

Further genes annotated to more specific terms (5):
- BLOC1S6 (biogenesis of lysosomal organelles complex 1 subunit 6)
- FXR1 (FMR1 autosomal homolog 1)
- NEUROD1 (neuronal differentiation 1)
- PROX1 (prospero homeobox 1)
- TMEM108 (transmembrane protein 108)

GO term: hippocampus development
The progression of the hippocampus over time from its initial formation until its mature state.
Identifier: GO:0021766
Synonyms: hippocampal formation development
Parent terms: is a animal gross anatomical part developmental process; part of pallium development; part of limbic system development
Child terms with annotated genes: dentate gyrus development (7)
